Organism: Saccharomyces cerevisiae
Source: YeastEnrichr library GO Molecular Function 2018
Set type: genes annotated to a Gene Ontology molecular function

Genes (22):
- TFC8 (transcription factor TFIIIC subunit TFC8)
- TFC3 (transcription factor TFIIIC subunit TFC3)
- CTF13 (Ctf13p)
- TFC4 (transcription factor TFIIIC subunit TFC4)
- TFC7 (transcription factor TFIIIC subunit TFC7)
- NHP6A (high-mobility group nucleosome-binding protein)
- ABF2 (DNA-binding protein ABF2)
- HMLALPHA2 (homeodomain mating type protein alpha2)
- RLM1 (Rlm1p)
- MATALPHA2 (homeodomain mating type protein alpha2)
- ROX1 (Rox1p)
- SMP1 (Smp1p)
- SPT15 (TATA-binding protein)
- RAP1 (DNA-binding transcription factor RAP1)
- MATALPHA1 (transcriptional co-activator mating type protein alpha)
- TFC1 (transcription factor TFIIIC subunit TFC1)
- HMLALPHA1 (transcriptional co-activator mating type protein alpha)
- NHP6B (high-mobility group nucleosome-binding protein)
- CEP3 (Cep3p)
- ABF1 (DNA-binding protein ABF1)
- HMO1 (Hmo1p)
- CBF2 (Cbf2p)

Gene set: DNA binding, bending (GO:0008301)
